# Radiation Injuries

Organism: Homo sapiens
Source: miEAA, MNDR precursor

microRNAs (141):
- hsa-let-7a-1
- hsa-let-7a-2
- hsa-let-7a-3
- hsa-let-7f-1
- hsa-let-7f-2
- hsa-mir-1-1
- hsa-mir-1-2
- hsa-mir-101-1
- hsa-mir-101-2
- hsa-mir-103a-1
- hsa-mir-103a-2
- hsa-mir-103b-1
- hsa-mir-103b-2
- hsa-mir-105-1
- hsa-mir-105-2
- hsa-mir-1184-1
- hsa-mir-1233-1
- hsa-mir-1233-2
- hsa-mir-124-1
- hsa-mir-124-2
- hsa-mir-124-3
- hsa-mir-125b-1
- hsa-mir-125b-2
- hsa-mir-128-1
- hsa-mir-128-2
- hsa-mir-1285-1
- hsa-mir-1285-2
- hsa-mir-129-1
- hsa-mir-129-2
- hsa-mir-1302-1
- hsa-mir-1302-2
- hsa-mir-1302-3
- hsa-mir-1302-4
- hsa-mir-1302-5
- hsa-mir-1302-6
- hsa-mir-1302-7
- hsa-mir-1302-8
- hsa-mir-133a-1
- hsa-mir-133a-2
- hsa-mir-135a-1
- hsa-mir-135a-2
- hsa-mir-138-1
- hsa-mir-138-2
- hsa-mir-151a
- hsa-mir-153-1
- hsa-mir-153-2
- hsa-mir-16-1
- hsa-mir-16-2
- hsa-mir-181a-1
- hsa-mir-181a-2
- hsa-mir-181b-1
- hsa-mir-181b-2
- hsa-mir-194-1
- hsa-mir-194-2
- hsa-mir-196a-1
- hsa-mir-196a-2
- hsa-mir-1972-1
- hsa-mir-199a-1
- hsa-mir-199a-2
- hsa-mir-19b-1
- hsa-mir-19b-2
- hsa-mir-203a
- hsa-mir-218-1
- hsa-mir-218-2
- hsa-mir-24-1
- hsa-mir-24-2
- hsa-mir-26a-1
- hsa-mir-26a-2
- hsa-mir-29b-1
- hsa-mir-29b-2
- hsa-mir-30c-1
- hsa-mir-30c-2
- hsa-mir-3130-1
- hsa-mir-3130-2
- hsa-mir-3179-1
- hsa-mir-3179-2
- hsa-mir-3179-3
- hsa-mir-320b-1
- hsa-mir-320b-2
- hsa-mir-320c-1
- hsa-mir-320c-2
- hsa-mir-320d-1
- hsa-mir-320d-2
- hsa-mir-329-1
- hsa-mir-329-2
- hsa-mir-371a
- hsa-mir-376a-1
- hsa-mir-376a-2
- hsa-mir-378d-1
- hsa-mir-378d-2
- hsa-mir-450a-1
- hsa-mir-450a-2
- hsa-mir-451a
- hsa-mir-486-1
- hsa-mir-509-1
- hsa-mir-509-2
- hsa-mir-509-3
- hsa-mir-512-1
- hsa-mir-512-2
- hsa-mir-513a-1
- hsa-mir-513a-2
- hsa-mir-514a-1
- hsa-mir-514a-2
- hsa-mir-514a-3
- hsa-mir-515-1
- hsa-mir-515-2
- hsa-mir-516a-1
- hsa-mir-516a-2
- hsa-mir-516b-1
- hsa-mir-516b-2
- hsa-mir-518a-1
- hsa-mir-518a-2
- hsa-mir-519a-1
- hsa-mir-519a-2
- hsa-mir-521-1
- hsa-mir-521-2
- hsa-mir-526a-1
- hsa-mir-526a-2
- hsa-mir-548a-1
- hsa-mir-548a-2
- hsa-mir-548a-3
- hsa-mir-548d-1
- hsa-mir-548d-2
- hsa-mir-550a-1
- hsa-mir-550a-2
- hsa-mir-550a-3
- hsa-mir-550b-1
- hsa-mir-550b-2
- hsa-mir-663a
- hsa-mir-664a
- hsa-mir-7-1
- hsa-mir-7-2
- hsa-mir-7-3
- hsa-mir-9-1
- hsa-mir-9-2
- hsa-mir-9-3
- hsa-mir-92a-1
- hsa-mir-92a-2
- hsa-mir-941-1
- hsa-mir-941-3
- hsa-mir-941-4
